microRNA set: Adamts14
Species: Mus musculus
Database: miEAA, miRTarBase mature

microRNAs (8):
- mmu-miR-135a-5p
- mmu-miR-135b-5p
- mmu-miR-3083-5p
- mmu-miR-3473b
- mmu-miR-466d-5p
- mmu-miR-466i-5p
- mmu-miR-466k
- mmu-miR-466l-5p
